# glucose:sodium symporter activity (GO:0005412)

Organism: Homo sapiens
Source: miEAA, GO Annotations indirect mature

microRNAs (78):
- hsa-miR-548m
- hsa-miR-93-5p
- hsa-miR-548ap-5p
- hsa-miR-128-3p
- hsa-miR-3611
- hsa-miR-7-5p
- hsa-miR-548ar-5p
- hsa-miR-6802-3p
- hsa-miR-548y
- hsa-miR-21-5p
- hsa-miR-17-5p
- hsa-miR-877-3p
- hsa-miR-519b-3p
- hsa-miR-548aq-5p
- hsa-miR-26b-5p
- hsa-miR-4286
- hsa-miR-130b-3p
- hsa-miR-4268
- hsa-miR-548o-5p
- hsa-miR-4796-3p
- hsa-miR-548n
- hsa-miR-3908
- hsa-miR-548ak
- hsa-miR-6739-5p
- hsa-miR-3155b
- hsa-miR-4496
- hsa-miR-548ah-5p
- hsa-miR-8066
- hsa-miR-548am-5p
- hsa-miR-548w
- hsa-miR-6886-5p
- hsa-miR-548h-5p
- hsa-miR-4311
- hsa-miR-570-5p
- hsa-miR-6715a-3p
- hsa-miR-20b-5p
- hsa-miR-3942-5p
- hsa-miR-3155a
- hsa-miR-4465
- hsa-miR-548as-5p
- hsa-miR-548ay-5p
- hsa-miR-106a-5p
- hsa-miR-548ab
- hsa-miR-548ad-5p
- hsa-miR-559
- hsa-miR-1297
- hsa-miR-4703-5p
- hsa-miR-484
- hsa-miR-6784-3p
- hsa-miR-335-5p
- hsa-miR-519c-3p
- hsa-miR-548bb-5p
- hsa-miR-548i
- hsa-miR-5697
- hsa-miR-548d-5p
- hsa-miR-548ag
- hsa-miR-6715b-3p
- hsa-miR-183-5p
- hsa-miR-519d-3p
- hsa-miR-548c-5p
- hsa-miR-6862-3p
- hsa-miR-548b-5p
- hsa-miR-548ba
- hsa-miR-3148
- hsa-miR-106b-5p
- hsa-miR-548ai
- hsa-miR-548a-5p
- hsa-miR-1252-5p
- hsa-miR-548j-5p
- hsa-miR-519a-3p
- hsa-miR-3609
- hsa-miR-26a-5p
- hsa-miR-548au-5p
- hsa-miR-548ae-5p
- hsa-miR-20a-5p
- hsa-miR-4766-3p
- hsa-miR-3663-3p
- hsa-miR-526b-3p
